# AT1G19000 (part 3 of 4)

Organism: Arabidopsis thaliana
Source: AGRIS AtRegNet

DAP-seq targets, PMID 27203113, continued:
AT1G19070, AT5G28622, AT5G28730, AT5G22930, AT5G66790, AT5G25102, AT1G05310, RBP-DR1, LTP, TDP1, AT4G25433, ERF13, AT4G09190, AT5G25270, RMI1, AT3G15710, BGAL2, WRKY61, EXPA10, DES-1-LIKE, RALFL20, AT2G17000, FIP1[V], PDE135, AT4G15610,
AT5G61090, AT5G01715, AT5G28773, AT4G04655, AT2G13770, DUF8, AT3G22720, AT2G25640, AT1G38423, AT4G10390, AT5G49110, AT2G07220, AT1G69030, AT3G28600, PPT1, AT5G10080, AT3G04980, AT1G10717, CAB1, AT2G42885, BGLU44, AT5G31496, PSBW, AT3G55677, AT2G41610,
CPK27, AT3G11210, AT5G21535, AT1G60010, AT5G39493, AT5G18037, AT3G24790, AT1G36927, GDI, AT2G30600, AT1G18382, AT4G17390, AT4G28740, SPL12, WIN2, MYB5, CXIP2, CML42, AT1G36390, AT3G45580, FBS1, MC9, MKK2, P5CS1, NF-YA8,
AT5G24610, EDA16, AT4G05620, AT5G47420, AT2G21230, CP1, AT3G15300, AT3G59620, MGP3, CYP707A3, AT3G42820, AT5G11660, AT5G58830, AT3G61320, AT5G26610, AT2G26500, AT3G24870, AT1G11572, AT5G47590, AT1G67650, AT3G42786, DMS3, PSRP4, AT5G33415, NAP,
AT5G64401, KEA6, AT3G62010, AOP1, AT5G32580, AT3G15070, AT5G03420, AT5G63370, AT1G26580, AT1G28990, AT5G50060, AT5G53570, MEB1, eIFiso4G1, AT4G32960, AMT1;2, AT4G04077, EXL7, AT1G18280, MGL, DRP3A, CYCH;1, AT2G41270, OVA4, AT3G25990,
AT1G36580, MEF3, CRK7, BBX32, AT2G44798, AT5G63520, CDKB1;2, AT5G60700, AT4G15840, AT3G45242, IGPD, AT4G08874, DDB1A, AT1G09932, AT5G56570, AT3G47800, AT2G11778, AT5G32630, NRAMP1, AT5G03310, MYB45, AT5G28145, Tic32-IVa, PEX14, AT5G12400,
AT5G53780, AT1G47380, AT2G29065, AT5G04710, AT2G33010, AT5G63135, ETL1, AT1G51172, scpl2, AT5G46170, AT5G42190, PSAL, AT4G30020, AT1G63010, AT1G36185, AT4G06480, AT3G30150, AT4G39960, APS4, EMB2775, AT1G30282, AT1G29965, AT4G06637, LOL1, AT5G48655,
AT3G50560, TO2, KINESIN-13A, AT3G06880, AT2G04750, AT1G64190, AT2G47120, AT4G07943, SS3, AT5G60400, AT5G22760, ERMO2, AT5G57790, AT4G12334, CGLD27, MC4, AT2G31410, AT2G26850, AT3G43240, IPT5, AGO2, AT3G59120, AT1G34090, RAP2.10, AT5G32112,
AT1G31319, KP1, AT4G08630, GAMMA CA3, MIOX5, AT1G51840, AT1G06360, AT3G10116, AT5G37960, AT4G17000, AT3G13430, ABCF1, SOS1, AT3G49150, AT3G27330, XTH30, AT2G34970, AT2G19200, XRN4, AT4G24050, AT5G46871, XBCP3, AT4G23040, AT2G16560, AT3G33572,
PPDK, QQS, AT1G63550, AT5G41460, AT3G09085, AT1G38185, AT5G22820, AT1G44191, AT4G14200, SRS2, AT3G42680, AT5G64855, HIPP21, AT1G24510, AT1G41820, UGT76C2, AT1G22480, AT5G52070, AT5G51055, AT2G13460, AT5G54940, LHCA2, AT1G47530, AT4G32700, emb1273,
CYP71B6, CDF2, AT5G28960, AT5G24740, CPN10, AT5G53135, AT2G03200, AT3G43020, PDE327, FD, MAP65-8, PDH-E1 BETA, AT4G05060, AT3G32160, AT3G11780, AT1G35995, AT5G48605, AT3G50690, CYP72A8, bZIP, AT2G37840, ALDH3I1, AT3G19540, AT1G35430, AT5G43520,
AT4G08091, AT1G65510, AT1G51910, AT3G45270, AT5G26673, AT1G26990, AT1G31300, AT1G79080, AT3G30840, AT5G01300, XIA, AT4G23520, GFA2, AT3G33082, AT5G35605, AT5G40620, AT5G24490, MLP31, AT1G20380, PDE340, AT1G66345, AT2G39400, AT4G14650, AT3G47400, SUR1,
GSL05, AT4G13110, AT1G64620, AT5G28420, AT5G45660, AT2G37520, AT4G07662, AT2G33830, AT3G44096, NAC093, AT2G22230, NdhL, AT2G05760, ABCC12, BSK9, AT4G08036, XYL4, AT4G32790, AT2G36540, SKS2, RPN12a, ABCB13, GRF5, AT5G01335, PANK2,
AT1G48170, AT1G77330, AT5G13560, AT5G61240, AT5G62140, TPR6, AT4G17420, AT2G47740, AT2G24683, CYP705A13, AT2G23450, AT2G21110, AT5G07730, AT1G60410, PSK4, AT2G07789, SK6, AT2G17940, AT3G52480, G1, AT3G53560, AT4G35410, AXL, AT3G29156, AT5G30420,
AT2G11840, AT1G15490, GLU1, AT5G40316, AT5G39850, XK-2, STE1, AT5G50801, PGL5, AT3G13225, AT5G47610, AT1G32760, AT4G03290, AT5G28910, CVL1, AT3G32960, DAW1, AT2G22200, AT3G10630, VOZ2, AT4G06557, AT1G30820, nMAT1, AT2G41810, MYB68,
AT4G02465, AT3G42610, AT1G37037, SYP122, AT3G57580, AT3G01316, AT1G53640, AT1G33360, RFC2, AT5G08180, AT3G56410, ARR4, RPP4, AT3G05155, AT4G13230, AT3G30705, IDD1, AT5G23490, MIR164b, AT4G22360, AT4G08097, AT4G10070, PFK1, AT2G24340, AT2G14990,
GLYR2, RABH1d, ROC7, CAM9, NDPK2, AT4G11590, AT2G02870, AT1G77765, AT4G07806, AT1G32610, AT2G13145, UGT85A2, AT3G13580, AT1G30473, AT5G15320, AT2G01970, AT4G06521, KAI2, AT3G23090, AT1G42602, AT1G55680, AT4G06603, AT1G20670, ATL4, AT5G59700,
BGAL9, AT1G69150, AT1G16790, AT2G38970, CYP71B16, AT2G20597, AT2G01510, ZCF61, AT1G15640, EXPA11, AT3G29040, AT4G14310, AT2G17340, AT2G34510, NDL1, alpha-ADR, JAZ11, CPK20, AT4G37100, RPL18AA, NAC100, AT1G29041, AT2G21120, AT5G13230, EDA30,
AT1G07590, SCRL8, AT5G51250, ANAC087, AT1G29600, PIRL3, SNRK2.2, AT5G14080, AT4G00130, AT1G19880, AT3G49790, AT5G41401, ECT8, PRK5, AT2G25800, MYB67, HAT14, AT4G28140, AT3G29060, AT5G49710, CUL3, AT5G32690, AT1G48390, AT2G16405, AT5G46260,
AT5G47130, AT1G64065, AT3G57750, TOM3, AT5G44410, AT3G52050, ENODL13, AT2G05580, TED3, AT5G23520, AT2G22100, ATXR6, TRO, AT4G05150, AT3G53370, AT5G54030, AT4G02900, AT2G36580, AT2G32090, AT3G42460, LOG2, AT3G59040, AT4G10890, NSF, AT1G12170,
AT3G26430, AT1G65230, AT4G37510, AT5G61530, AT5G20170, AT5G50370, AT5G66540, AT1G44478, AT5G60050, NHL2, AT3G17520, APK2B, AT5G46040, AT3G01472, AT1G33120, AT3G52920, AT4G23440, AT2G03610, AT4G16550, SNRK2.9, ECP63, emb1507, HTA13, YUC2, RbcX1,
AT5G01720, SNG1, AT2G02190, AT2G12385, TPP, AT2G11690, AT4G08099, CBL6, OVA9, AT1G55750, AT5G37351, AT3G28780, CSLA14, GSTL3, GYRB2, AT3G48650, AT1G05790, CIPK26, HSFB4, AT3G08890, AT5G61490, ACO2, AT5G64270, OZF2, AT1G53660,
RIN4, AT4G25510, LDL2, AT1G30790, RDR1, AT3G13140, AT2G25730, AILP1, ABC4, AT4G08790, AT5G38570, MED31, MMZ3, AT1G38950, AT3G48120, MIR405a, GTR1, AT4G20800, AT5G10420, AT5G51910, CSY2, CRR22, AT2G04820, VCS, AT1G43680,
AT1G43145, AT2G05640, SDH7, AT5G06490, UVH3, AT3G22050, AT4G26240, AT1G65985, AT3G43740, AT1G20360, AT5G14110, AT1G03935, AT4G01290, AT4G11910, XTH31, AT5G46580, AT4G28570, GAE6, AT1G54860, AT4G14230, AT2G46600, AT3G29252, AT5G38710, AT5G07820, AT4G16008,
AT2G43261, AT1G44020, AT5G17850, MIRO3, SEC14, AT4G12850, GME, AT4G31100, UBC2, AT4G04692, AT1G40099, AT5G11990, AT2G43800, MDO1, AT2G39560, AT3G11415, AT5G43740, AT1G30780, AT2G13580, AT1G78910, WIH2, AT1G49260, BGLU40, HIR2, AT2G12407,
UMAMIT35, ACS6, NAC001, HEI10, AT5G50010, AT1G25230, AT1G80950, AT4G05080, AT4G25180, MEF29, AT3G49051, MT3, AT3G57970, ALG12, AT2G36770, AT1G69981, CSY5, AT4G38900, 5-FCL, AT4G08872, NPG1, AT5G34832, AT2G43630, AT3G02760, AT1G64260,
ACBP5, RALFL15, AT3G21040, AT2G01900, AT3G33118, AT4G33290, CSDP1, BCAT-1, AT3G30718, AT5G31752, AT5G20860, MPK6, AT3G58165, AT4G18975, CRK2, MIR399a, RAB7A, GL2, AT1G11765, AT1G02420, AT1G48730, AT1G11125, AT3G47490, AT5G36210, AT1G43940,
AT3G22410, DGD1, AT2G02050, TIC21, IQD14, CAF1, AT5G34882, AT3G14780, WRKY48, PWD, AT1G12380, AT4G11170, ACR9, AT2G05050, AT3G24030, AT5G03220, LCR30, AT1G44000, AT5G28050, EMB2820, AT1G80290, AT5G30520, 3BETAHSD/D2, AT2G26720, AT3G30820,
AT5G22440, AT1G20030, AT2G04480, AT5G41071, WRKY24, SPL14, HB53, AT5G54980, AT5G12220, AT3G28923, AT1G36880, AT5G35643, AT4G14900, AT3G30145, AT5G32597, AT5G31838, AT1G58025, PTAC3, AT3G63210, AT3G56730, SCRL7, AT4G33770, TAO1, AT5G28570, ATCTH,
CSTF77, AT5G55565, MIR390a, HDA7, RVE1, AT4G02090, HR1, AT4G23370, AT3G59800, AT3G30393, AT5G32975, AT1G45015, CPK6, AT5G45700, AT4G08720, AT5G25210, AT5G43560, LysoPL2, AT1G71710, DFD, HVA22D, AT1G61850, MIR169i, AT1G03106, AT3G15630,
DJ1F, AT1G64185, AT1G44045, MIPS1, AT2G29310, AT2G42955, HAP2, VLN3, AT2G46220, RLP27, CLE5, AT4G12980, AT1G19340, SAG20, SAC51, AT5G49680, AT4G36790, AT3G45275, AT5G14011, AT1G32570, AT4G12810, AT2G43371, AT2G12890, RTFL9, AT4G04340,
AT3G23860, AT1G45140, AT1G12050, CHLM, AT5G03640, AT1G62480, AT4G08645, LFR, CRP4, AT3G09140, AT5G14990, AT4G22620, AT3G24516, HAI1, AT2G12590, TPK4, AT2G06908, AT1G35080, GATL3, AT1G24300, ESL1, CYP705A1, AT3G49020, ddf2, AT1G35840,
AT1G62010, AT5G51590, AT1G31990, KING1, AT3G15280, AT3G57320, GAPA, AT3G55840, AT2G19380, AT3G29736, COR27, AT1G28410, AT4G12160, AT2G26090, ASD2, AT3G42440, AT3G30685, HAK5, AT5G04780, PFD5, AT4G10490, FLP, GLYI7, AT1G52820, AT3G55420,
AT5G49370, AT3G02620, AT5G14470, BEN1, AT5G18220, AT2G21210, AT2G42730, ABO3, TPS11, AT4G11175, MEF21, AT5G10950, AT1G20920, PSAE-1, AT5G25030, AT2G13760, AT5G28150, AT1G20967, AT4G29780, BLH5, TET12, AT1G77655, GLR3.3, AT1G07220, AT3G32110,
AT1G69350, AT4G03010, AT3G33121, AT1G56090, AT3G43652, SWEET2, AT4G17486, TPR16, AT2G14878, NRPB6A, AT1G34340, LOX2, AT1G23350, AT4G01130, AT5G20760, CHR34, AT5G29020, AT1G31550, GSL1, AT1G28327, AT1G20640, PSAN, AT1G21520, AT5G35802, RALFL22,
SDG16, AT5G29635, AT4G32620, LOG4, AT5G64380, MSRB2, CSLD5, AT4G02910, AT4G22635, ERF1, AT2G02430, AT1G21722, AT4G34960, AT1G56415, GCT, AT1G30390, AT4G08995, AT5G42200, ATK3, AT5G51180, AT2G10040, AT3G49720, AT1G19960, AT3G22750, AT1G75210,
EMB3108, AT3G32340, SEH, AT4G19800, AT4G35150, ATGA2OX1, AT4G04408, AT5G35725, AT1G69730, AT2G14730, AT2G13295, AT1G36925, AT2G11790, AT1G05835, MTM1, AT1G65210, AT2G43490, AT4G09110, AT1G06200, AT2G33630, RPL12-A, AT3G32445, AT1G77040, BAM3, eIF6B,
AT2G35140, AT2G38430, AT4G06630, FKBP12, AT3G30456, AT4G03590, SNOR95, AT5G67610, AT2G41670, AT3G42220, AT5G57655, AT1G65690, ZCF125, AT1G12830, CLPC1, AT4G16850, EMB3127, GBF1, ALDH3H1, AT2G37160, PMH1, PANK1, AT1G33550, AT2G35945, AT1G52950,
AT3G03456, AT4G03450, AT3G42726, AT3G24250, MYB66, PKS1, AT1G28135, AT3G29205, AT4G07950, PGK, AT5G22490, PGAZAT, AT5G06130, AT1G12720, AT4G24974, HSP70, AT3G07150, AT1G33270, MEE56, AT5G53205, AT1G64561, AT4G31230, AT3G31420, AT1G33660, Haspin,
AT3G03960, AT3G05900, AT1G59800, AT2G24800, AT1G52420, AT1G29220, AT3G42922, AT1G28620, AT5G27925, LCR13, AT2G07160, AT1G28400, SUVH5, TPR9, AT2G38450, AGL23, PP2-B15, AT4G10270, AT4G20840, PUB14, GAI, AT1G31840, AT1G71840, AT1G50040, CES,
AT4G37705, AT4G37553, MC3, AT4G21360, PFK6, AT1G73655, AT2G37140, OCT1, AATP1, RAP, LEJ1, FUM2, HR4, AT1G69510, AT2G36485, AT1G02540, AT4G31985, AT1G34200, AT2G05550, RBL7, AT5G60710, EID1, UNE4, AT1G75580, AT3G43867,
AT1G77093, AT5G60580, AT4G06490, AT4G16880, WRKY3, AT1G10090, NTMC2T6.2, AT3G26720, RHS8, ARI8, PUB8, EMB2083, AT2G02835, LHCB4.3, AT4G32530, SMU2, AT2G42050, AT5G53720, AT5G66770, AT2G35070, NUDT21, AT3G49730, AT2G13490, sks14, AT4G05553,
ATM, AT5G05200, AT2G12770, AT3G15650, PABN1, AT2G19160, AT2G35410, PSRP2, ATG18G, AT1G47280, MTACP-1, AT1G47578, AT1G58590, CYP97B3, AT3G57540, PLP1, AT3G59170, CVP2, RIK, SEU, AT1G54905, AT3G43955, AT5G18040, AT1G47450, AT4G33230,
AT1G36110, AT2G06820, AT2G29995, LTP6, AT1G35980, AT3G25725, AT3G28400, AT4G22490, AT1G47265, ALDH11A3, AT5G06180, AT5G24890, AT1G10740, AT3G61947, AT3G61160, AT3G19890, AT4G00390, AT5G27500, AT5G58570, XPB1, AT2G17910, PIN6, AT4G15590, AT2G17490, FH19,
GSTF7, AT3G22968, AT1G42470, MAPKKK13, AT2G11165, MYB108, AT2G17740, RBCS3B, HTA7, AT1G42450, PDE334, AT5G11820, AT1G53340, AT4G03760, EMB140, AT5G58410, AT1G08360, RCI2A, PCAP1, AT2G13310, PHB, AT1G31072, AT3G05340, MLO14, ASHH3,
AT4G11570, AT1G04650, AT4G12150, AT3G49520, AT4G16563, AT2G41570, TFL2, AT1G11970, TET16, SWEET6, AT1G54750, AT5G04386, Cand7, AT2G38250, AT1G18240, AT2G19960, RBP47B, HMG1, MEMB11, AT3G42556, SGT1A, TIM44-2, AT4G17565, EX1, AT1G19310,
MIR166a, AT2G18940, LBD21, AT2G45530, CAC1, AT3G33030, AT4G30620, EDA6, AT5G51190, STP2, MKK3, AT3G42445, AT1G65481, AT4G03813, AT1G78820, ST2A, AT5G45350, GH9A1, MLP329, AT5G15680, AT4G04409, RABE1c, PAM68, XTH4, AT5G38195,
AT1G09410, AT4G00420, AT4G12670, MYB64, AT3G57950, AT2G15345, LpxD2, CHX6B, RR21, AT2G23093, AT4G17470, AT1G30960, AT2G04042, GSTT1, BEE2, UCNL, KAT3, AT5G28712, AT1G08125, RPS9, LARP6a, AT3G43832, AT5G63168, SK41, MBD10,
AT1G52155, AT2G15950, AT1G65485, PUM12, EIF2 ALPHA, DHDPS2, SARK, AT4G15975, CDC48, AT1G70130, AT2G23230, TLP11, AT5G04235, AT4G38405, RFL1, AT3G20200, AT1G11700, AT1G33190, AT3G17620, TOR, AT2G07520, GXMT1, AT5G05550, AT2G06845, AT5G53588,
AT2G35220, NAC044, JAZ4, UGT84A1, AT5G39770, GRX480, AT3G43310, IAA7, AT1G32670, AT1G54430, IAA8, TBP1, AT2G46360, AT3G13260, AT5G44562, SDG2, AT5G51220, AT3G42474, AT3G29633, MIR319c, AT1G69950, AT5G62570, ATAN11, ORP2B, PUB25,
AT2G11200, AT1G63880, AT5G44306, AT1G20220, AT4G37432, AT1G27420, AT5G14540, AT5G17160, LTI78, PYD1, CPL5, AT1G63570, AT1G35970, AT1G23570, BGAL1, AT1G68400, AT3G08740, AT3G29781, AT3G02370, EMB2777, AT3G30582, AT3G17770, AT1G74770, AT2G44500, AT1G31780,
AT3G51180, AT1G70380, AT4G08336, AT5G24735, PSAD-2, BZIP53, PPD6, AT5G54450, AT5G08720, AT1G76590, PUB49, AT1G22080, AT5G28545, AT3G47230, AT5G06278, AT3G10912, AT4G16240, AT3G44940, AT4G33985, AT5G13825, AT4G34750, PR1, AT2G47150, AT3G59630, FED A,
MEK1, CRSH, BGLU42, AT1G56100, CYP97A3, WDR5b, PP2-A13, MES11, AT2G02960, PSRP5, AT5G34846, AT2G42510, UEV1D-4, AT2G43030, AT1G21670, AT4G09640, AT2G07190, AT4G37220, AT2G22690, PLDGAMMA1, AT5G15660, LAP1, AT2G45020, AT1G47660, BGLU6,
ASE1, AT1G60590, AIL7, AT2G13590, KNAT6, AT4G30790, NPY5, AT3G30211, VEL2, DOF2, LETM1, AT1G50660, AT2G01755, EDA18, AT3G18170, AT3G03210, AT3G01175, AT1G26950, FMO GS-OX1, ENODL5, SCO2, AT2G24560, AT3G30769, TPS04, AT3G60420,
AT2G30050, AT4G07934, SADHU4-1, AT2G17710, AT5G60680, PIF7, PGL1, SR1, ASD1, UGT80B1, AT3G27680, AT5G51680, EMB1303, AT1G58230, AT5G28826, AT4G19150, AT1G04680, AT2G29270, AAPT2, AT4G00232, FAC19, CEV1, F8H, PLL3, AT2G39210,
AT5G39350, AT3G13740, AT3G53611, AT5G32082, YSL1, AT2G13706, GA3OX2, AT1G36630, KEA4, AT5G02070, ORTHL, AT2G29010, AT3G23880, AT2G24761, CSY1, CYP78A5, UMAMIT23, AT4G32475, CRK14, AT2G14500, AT4G35240, AT2G42030, GolS1, pde191, AT4G37190,
AT4G07920, AT2G06296, AT1G62410, AT5G51390, AT4G39760, UBC6, AT2G16050, MIR395d, AT3G59290, AT1G43666, AT1G35710, CINV1, RRTF1, AT1G47360, AT2G36950, CYP96A8, AT2G11680, ZFN1, AT1G35740, AT1G35330, AT1G76460, AT2G46455, AT1G26410, AT3G12835, AT2G44925,
CYCT1;3, SCAR2, CHLI2, NAC020, ACX2, NIP4;2, MGT5, AT5G57170, PUM19, AT5G58280, AT1G04555, AT3G30708, AT2G32580, AT1G27752, AT5G11580, AT5G60560, AT3G28490, AT1G42698, AT5G26270, AT1G74830, IREG1, AT3G28850, TRM82, AT2G31790, KAPP,
TIL, AT5G60760, AT5G56390, AT2G34655, AT5G52901, AT3G30240, HVA22J, ELP2, AT3G15330, AT3G26380, AT4G17210, UGT78D2, PERK11, FdC2, AT4G16105, AT4G21910, AHL22, AT4G16155, AT3G29152, AT1G50470, AT5G16920, AT3G18773, AT4G36970, AT4G02230, CYP705A8,
AT2G34140, UGT72E3, AT2G25500, AT5G02440, VSR3, AT1G27100, AT5G06440, AT5G11880, OST1, ALB1, AT3G10405, MPK4, AT5G67411, AT3G33010, AT3G05570, AT1G73750, AT5G28260, AT3G47875, AT2G03310, scpl31, AT3G53190, UMAMIT19, FBH3, RECQ4B, AT5G63940,
EXL5, AT3G57760, AT4G17450, AT5G06610, AT3G32050, RANGAP2, MYB81, AT2G22955, JKD, AT1G78476, XND1, AT2G45850, AT5G10590, TGA1, AT3G10020, NHO1, WRKY56, AT3G24200, AT3G09375, AT4G19530, PAO4, WOL, AT4G09130, AT1G63230, AT1G14170,
RPL15, AT5G04600, AT5G25754, AT3G15120, AT1G09157, AT5G53640, CRK41, CYP702A6, NF-YC1, ZAT7, AT4G38280, GH3.9, SFP1, AT4G02555, AT2G44630, AT1G69480, AT4G35110, sks7, TRH1, AFB3, FC2, AT5G49770, AT1G36070, AT4G03260, AT4G32870,
AT2G07230, AT1G34690, AT2G18850, SAP130a, AT5G55660, AT1G47520, AT5G62510, AT2G27315, TSD2, SCRL20, AGL55, AT1G51790, AT1G56270, AT1G46696, AT4G06654, BRG3, XTH16, AT5G02890, ASML2, AT3G47200, AT3G10470, AT2G15750, AT5G28937, AT3G44705, AT4G07840,
AT2G40530, AT4G38100, MYB23, CHX20, AT1G19660, PEX12, AT5G55790, AT5G46295, A/N-InvD, AT2G34340, AT2G16750, AT3G14120, AT2G04570, AT5G19097, AT5G06670, AT3G12545, AT1G25370, MAF3, AT4G15930, AT5G58090, PIS2, UCH1, AT1G67856, GSL12, DIN11,
SOT17, AT5G37760, PSRP3/1, APTX, AT1G04457, AT1G42610, AT3G27325, IPT4, SUP, AT5G32825, AT2G30700, AT1G69090, AT1G66320, PTP1, MUR4, GATA3, AT1G28090, AT5G22794, AT1G14250, FOA1, AT1G10280, AT1G77500, AT4G29770, AT1G55625, SYP51,
AT3G23480, AT2G35030, CBF1, AT5G50500, GDH2, AT5G56440, AT1G37100, AT2G15740, AT1G18850, AT2G14045, VND7, AT4G04276, AT3G49830, AT1G22290, AT2G44870, AT3G20240, AT4G08132, SPDS3, AT1G10380, AT1G50970, LCR50, AT5G24370, ABO1, SWEET10, AT4G38350,
AT2G14535, RLM3, AT5G20780, AT2G30362, AT3G29410, AT4G35987, AT1G60700, AT5G02615, AT4G16840, BLT, AT2G34835, AT4G39750, AT2G10170, AT3G29550, AT5G37473, AT2G25760, AT1G42430, KAB1, AT2G30740, AT1G06240, KCR1, AT3G27095, AT1G32580, AT1G36622, AT2G19550,
UBQ4, AT5G13940, PBCP, NF-YA3, ESP3, AT5G31302, AT4G14820, AT4G16140, AT3G42206, AT3G31406, AT5G33350, AT3G30183, YSL6, AT1G55260, AT5G38690, AT5G29040, AT1G30814, AT1G53190, AT5G60530, AT1G23520, PMAT1, AT1G35735, FLA7, ZF2, AT1G35170,
AT4G04957, AT4G28080, AKINBETA1, AT3G21400, AT2G05670, EXPA4, AT2G14420, AT5G28285, EMB2453, AT1G59880, BRX-LIKE3, ADS1, AT3G54210, AT2G35345, PAR1, AT1G54260, PFT1, AT5G42690, AT4G01260, AT3G44093, AT1G52070, AK-HSDH II, AT1G72820, AT3G52980, AT1G29950,
AT4G35530, AT1G78995, GSTU18, AT3G32360, TPS02, ATSERAT3;1, CPR1, AT5G37980, AT1G66440, AT5G35688, HB17, AT2G32179, AT5G51320, AT3G09480, AT3G33230, ATL4H, AT1G43030, AT2G12580, AT1G09890, AT3G43570, AT4G32480, SAC3B, ABCG8, AT3G27999, AT5G04760,
AT2G42320, ADPG1, AT4G10820, AT1G22680, LBD9, SK18, AT4G01595, NIP3;1, AT5G55970, AT2G37600, AT3G44793, PEN2, AT1G52100, AT5G06380, AT1G70550, PCK2, STP1, AT2G15110, FAD7, AT5G49220, AT2G17590, AT1G46120, FUS9, AT2G05200, LBD25,
AT2G44920, RAP2.2, AT5G07800, AT2G07200, AT3G55230, AT1G40085, DGR2, AT5G19095, AT5G22620, YY1, MIR159c, AT3G45520, AT1G63420, AT3G60910, AT1G80200, AT1G53780, DER2.1, MIOX2, DL1C, AT5G04460, AT5G15070, AT1G44641, AT3G14970, AT5G54148, AT2G05600,
AT3G24542, AT5G39960, OFP16, AT4G08800, AT4G05570, AT2G38500, AT1G29160, AT1G78180, AT1G20390, VPS25, AT5G54170, AT4G17670, AT1G20735, PIRL6, AT3G03000, AT1G48990, AT1G30670, AT2G11410, AT5G66340, AT5G38610, AT2G30460, RD28, AT2G35680, AT4G24015, AT4G31000,
AT1G77992, AT4G12426, AT3G58530, ASY3, AT1G01270, AT5G49040, PER4, FT, AT1G58170, AT1G23970, AT5G55610, AT1G27570, AT2G10950, AT3G44970, AT2G39390, SMC6A, AT1G30730, 4CL5, AT4G14470, TOPP9, SAB, COL5, AT1G65010, AT4G28960, AT1G54240,
AT3G09310, ROPGEF1, AT1G47570, AT4G14990, AT3G11490, AT5G32440, AT4G28440, CRK, PAL4, AT2G35790, AT4G05613, ORG4, AT2G37370, RPP27, AtIPCS1, AT2G16460, DPB, AT4G08760, AT1G17820, AT5G42785, AT2G40500, TRFL10, AT3G25510, CYP705A24, AT2G24350,
AT5G10630, AT1G29240, DIN10, CID12, AT1G30700, VAR2, AT5G36900, UGT84A3, AT1G15470, AT3G30737, RALF1, AT1G01320, MYB116, AT5G41420, AT5G24206, AT5G42430, AT3G55240, MYB107, AT2G26360, QSOX1, AT5G18450, CHR4, TET3, AT3G17800, AT3G03920,
UNE14, AT3G31930, AT3G50050, AT3G26511, AT3G29265, AT3G51940, AT2G24748, PFK2, AT5G17250, AT1G37070, ACA8, CER3, AT5G06730, AT4G01530, PrfB3, AT4G38860, AT5G24260, AT1G53980, AT5G45500, AT3G21460, AT3G61770, ARL2, AT2G31220, AT3G42630, AT5G46910,
VIM1, OHP2, AT1G64870, AT3G13674, AT4G06750, AT3G52120, AT4G23110, AT2G45810, AT1G52220, VPS15, AT5G17500, NPY4, VRN5, AT1G02630, AT1G73510, AT5G51630, AT3G32385, ADL6, AT4G05360, AT4G02655, AT4G04404, CIPK25, AT4G18300, HWS, AT2G06900,
SEX4, AT2G40110, GH9B15, DA1, CLE45, RCAR3, AT2G19310, AT3G04500, PRK2A, AT2G34620, LCR56, AT5G28497, KIN1, HMT3, AT3G10120, AT1G33200, AT4G20160, MIR400, PSBO1, MPK11, AT5G43695, XTH29, AT1G77220, PSD2, ACBP1,
AT2G41620, AT1G35110, AT1G70505, AT1G77260, AT4G07485, AT2G43960, SLD1, AT3G09250, AT2G40113, AT3G02270, PMEPCRA, AT1G61320, AT2G47690, ALDH10A9, BRS1, HA4, AT2G12390, AT4G28915, AT4G17850, PHO2, AT5G45180, AT4G12090, AT1G61980, AT4G33930, AT1G25260,
AT2G45040, AT2G45590, AT5G42895, APRL5, MIR832, AT3G17712, AT2G10030, AT1G42420, AT2G12450, AT3G17340, AT4G25030, AT3G52130, AT4G26910, emb1129, AT1G64270, AT4G32060, AT1G78265, AT1G15930, AT4G04392, HAP8, AT5G30490, HOS15, AT4G08596, AT1G45230, ECT7,
AT2G24580, SEOR1, AT3G22142, CAB3, PAA1, MAP70-4, AT1G52730, GALS3, GLY2, AT1G48950, AT3G30580, GAMMA CA1, AT4G32330, AP4.3A, AT2G06770, FLS5, AT5G62650, APK2A, AT1G53801, MYB52, AT4G05091, AT5G10540, MIR404, CID10, AT1G79130,
AT1G75190, AT5G60670, AT3G48820, SCE1, LCR21, SLK3, TBL43, AT5G28927, MEE44, AT1G41920, AT1G66540, LBA1, STZ, AT4G14165, HEMA2, HMA2, DEG10, GLIP2, AT4G27620, RTFL17, AT5G38314, PRA1.F4, AT1G43280, AT3G12320, AT2G24285,
AT5G20660, AT2G22088, AT4G29120, AT2G05645, AT5G32875, AT3G21390, scpl33, AT2G39920, HB-2, PRR5, AT3G17850, AT1G52140, AT2G10165, RNL, AT5G63010, AT5G59080, AT4G01920, SR34a, CLE6, PRXR1, AT2G28310, AT5G41835, AT5G17340, BLI, AGD15,
MAP70-3, AT3G07230, EIL3, FAS1, EMB3120, JMJ14, CMT3, PHB1, AT4G25410, NAC046, AT4G04313, PAP11, AT5G34820, AT3G43357, NTMC2T5.1, TAR1, AT2G15000, AT3G17380, AT3G31365, AT5G53230, UXS5, AT3G52440, SSP5, NRT1.5, AT4G06596,
AT4G05582, AT4G20250, MGD1, AT1G17300, ELI3-2, KUP6, AT5G29708, AT1G43590, MBF1C, MPK7, AT1G20795, AT3G33115, AT2G06270, CLC-A, AT2G15360, AT5G43870, AT3G11960, CLL2, RSY3, AT1G78060, FRS7, AT3G42870, AT5G18510, AT5G24600, AT5G05520,
AT2G21185, AT5G17540, ARC6, AT2G03100, HAB1, AT2G15060, AT5G01250, AT3G22230, USP, HCF208, AT5G25500, AT1G18485, AT2G40680, LCR84, GMI1, AT1G76530, AT1G53220, AT1G44180, AT2G44430, CAX2, PRK, AT5G25265, AT5G20110, AT5G38720, AT5G28580,
AT2G29280, EMB3137, XIE, AT1G07080, AT4G31890, AT5G27037, AT1G23390, AT1G75180, SQE6, AT4G28775, TPS10, AT3G22160, AT2G13850, AT4G32290, NOXY38, AT5G42930, AT4G34310, AT1G75810, AT4G34690, AT4G20420, AT3G43710, PERK2, GA2OX5, CYP718, AT1G33607,
AT5G19025, AT5G20950, TCP2, SOT16, VIT1, NAC049, AT1G33130, AT5G54569, AT5G38790, CZF1, WCRKC1, COBL2, AT3G54790, HYD1, AT2G18110, NUDT24, WRKY28, AT1G11630, AT5G48570, CYP714A2, TOPII, AT1G68330, AT4G17800, AT3G30587, AT2G26970,
AT5G64550, PLC4, AT2G07460, MYB21, WRKY75, HTA9, AAE1, AT3G29255, AT4G26555, AT1G65760, AT1G37038, AT5G42070, AT2G11770, AT2G16610, AT5G49760, SSI2, AT5G23340, AT5G61997, AT4G36791, PI4K GAMMA 4, AT1G62230, SPPL2, HAI2, AT4G20830, AT2G40008,
HMGS, AT5G44660, AT4G04260, AT1G41810, AT1G69610, CAB2, SESA5, AT3G33565, AT1G68110, AT5G15710, MSL3, CIPK20, AT5G59490, AT3G43573, AT3G15900, AT3G04184, AO1, UBC10, AT4G21950, IQD27, AT5G28300, ATXRCC1, AT3G58440, ZF1, PMI1,
IDD2, AT5G64552, AT4G12690, AT3G22133, RBP47A, ADA2A, IAA2, CKX5, AT1G67050, CYP71B18, CAK4, AGL66, AT5G35610, TRN2, LBD29, AT2G13115, AT5G13200, AT1G69890, AT3G61670, AT2G36350, AT5G66675, AT4G30240, CBP20, AT3G60760, AT2G34310,
NF-YC4, AT5G18065, ARFD1B, AT5G58000, AT4G26288, SVB, AT1G31030, AT3G20680, CALS1, AT5G24320, AT5G51880, QQT1, ASP3, AT4G19420, AT4G33120, ZIP8, MIR161, GRP-3, TOPP8, AT1G25570, AT5G34857, AT5G36300, AT1G67420, AT3G32091, AT2G20280,
AT3G45480, AT5G31355, AT4G03063, AT5G43490, TRE1, AT5G07740, MYB59, AT4G34360, AT4G38260, SEC1B, BBD1, AT1G33260, AT5G32591, TIM17-3, AT5G14440, AT1G57850, AT3G43490, AT1G07930, AT5G06980, AT3G63070, CYP702A1, AT1G79480, TAPX, AT1G36030, AT2G28360,
AT1G68220, PDF1.4, AT1G78922, AT2G07780, AT4G05585, NOP56, CPL3, AT1G35960, AT3G43120, MYB31, AT1G10455, CNX2, AT5G22160, AT5G35344, AT1G23240, BSK11, AT2G27430, AT3G29280, CSLB06, AT2G17477, AT3G05730, AT5G63020, AT1G07120, AT4G24973, CNGC9,
ABCC1, AT5G35870, UGD2, AT1G67350, AT3G19790, AT5G10400, AT1G24480, SDF2, AT1G56085, AT1G73710, AT2G15280, AT3G31905, AT2G15410, PUB26, AT1G62770, AT2G34240, AT4G38870, MSRB3, AT5G21222, AT5G27240, STY2, CYP96A1, AT1G29715, KAN3, LAP5,
NAC095, AT1G74070, AT5G39471, AT1G54775, CYCA1;1, BON3, AT3G19615, AT3G16740, CYP705A3, AT1G16600, AT5G46877, AT3G33097, BEE1, AT3G04020, CSLB04, AT5G36925, AT4G38730, AT3G07830, AT5G51130, CDS5, AT3G18120, AT1G75490, BSU1, AT1G31000, AT5G27530
